Phenotype: caudal vertebral fusion
Species: Mus musculus
Database: Mouse Genome Informatics, Mammalian Phenotype annotations of single-gene genotypes
Description: the union of one or more caudal vertebrae into a single structure in species where this does not normally occur
Identifier: MP:0004619
Synonyms: caudal vertebral ankylosis; fused caudal vertebrae
Parent terms: is a abnormal caudal vertebrae morphology; is a vertebral fusion

Genes whose perturbation gives this phenotype (19):
- Rpl24 (ribosomal protein L24): Rpl24<Bst>/Rpl24<+> PMID:15289434
- Nrarp (Notch-regulated ankyrin repeat protein): Nrarp<tm1Grid>/Nrarp<tm1Grid> PMID:21998026
- Dmrt2 (doublesex and mab-3 related transcription factor 2): Dmrt2<tm1Rjo>/Dmrt2<tm1Rjo> PMID:16387292
- Cpap (centrosome assembly and centriole elongation protein): Cpap<tm1a(EUCOMM)Wtsi>/Cpap<tm1a(EUCOMM)Wtsi> PMID:23166506
- f: f/f
- Mecom (MDS1 and EVI1 complex locus): Mecom<tm1Aspe>/Mecom<tm1Aspe> PMID:24316420
- Rpl38 (ribosomal protein L38): Rpl38<Ts>/Rpl38<+> PMID:14779008
- Pole4 (polymerase (DNA-directed), epsilon 4 (p12 subunit)): Pole4<tm1(KOMP)Vlcg>/Pole4<tm1(KOMP)Vlcg> PMID:29754823
- Lrp6 (low density lipoprotein receptor-related protein 6): Lrp6<Cd>/Lrp6<Cd> PMID:16126904
- mea (meander tail): mea/mea PMID:608946
- Tal (talipes): Tal/Tal
- Fgf3 (fibroblast growth factor 3): Fgf3<tm1Mrc>/Fgf3<tm1Mrc> PMID:8223243
- Fgf9 (fibroblast growth factor 9): Fgf9<tm1Zgwg>/Fgf9<tm1Zgwg> PMID:28169396
- Fgfr2 (fibroblast growth factor receptor 2): Fgfr2<tm1.1Dsn>/Fgfr2<tm1.1Dsn> PMID:10631169; Fgfr2<tm3Dsn>/Fgfr2<tm3Dsn> PMID:11180951
- Axin1 (axin 1): Axin1<Fu-ki>/Axin1<+>
- Knk: Knk/Knk<+> PMID:19877283
- Ror2 (receptor tyrosine kinase-like orphan receptor 2): Ror2<tm1Anec>/Ror2<tm1Anec> PMID:18353862
- Npr3 (natriuretic peptide receptor 3): Npr3<skm1>/Npr3<skm1> PMID:23979929
- Ppp5c (protein phosphatase 5, catalytic subunit): Ppp5c<tm1a(EUCOMM)Wtsi>/Ppp5c<tm1a(EUCOMM)Wtsi> PMID:24652767
